Organism: Homo sapiens
Source: Harmonizome dataset COMPARTMENTS Curated Protein Localization Evidence Scores
Set type: cellular component
Association: protein-cellular component associations by integrating evidence from manual literature curation
Measurement: association by literature curation

Genes (9):
NUP107, NUP98, SEH1L, NUP160, NUP85, NUP43, NUP133, SEC13, NUP37

Gene set: nuclear pore outer ring
A subcomplex of the nuclear pore complex (NPC) that forms the outer rings of the core scaffold, a lattice-like structure that gives the NPC its shape and strength. In S. cerevisiae, the two outer rings each contain multiple copies of the following proteins: Nup133p, Nup120p, Nup145Cp, Nup85p, Nup84p, Seh1p, and Sec13p. In vertebrates, the two outer rings each contain multiple copies of the following proteins: Nup133, Nup160, Nup96, Nup75, Nup107, Seh1, Sec13, Nup43, Nup37, and ALADIN. Components are arranged in 8-fold symmetrical 'spokes' around the central transport channel. A single 'spoke', can be isolated and is sometimes referred to as the Nup84 complex (S. cerevisiae) or the Nup107-160 complex (vertebrates). (Gene Ontology, GO_0031080)
